GOBP_EMBRYONIC_PLACENTA_DEVELOPMENT
Homo sapiens, MSigDB 2026.2.Hs, GO biological process

embryonic placenta development

Exact source: GO:0001892

Members (26):
- PKD1 (polycystin 1, transient receptor potential channel interacting)
- CASP8 (caspase 8)
- ZNF568 (zinc finger protein 568)
- PKD2 (polycystin 2, transient receptor potential cation channel)
- TAF10 (TATA-box binding protein associated factor 10)
- GGNBP2 (gametogenetin binding protein 2)
- BMP7 (bone morphogenetic protein 7)
- E2F7 (E2F transcription factor 7)
- TMED2 (transmembrane p24 trafficking protein 2)
- BMP5 (bone morphogenetic protein 5)
- HEY1 (hes related family bHLH transcription factor with YRPW motif 1)
- SOX15 (SRY-box transcription factor 15)
- HEY2 (hes related family bHLH transcription factor with YRPW motif 2)
- PLK4 (polo like kinase 4)
- GCM1 (GCM transcription factor 1)
- RBPJ (recombination signal binding protein for immunoglobulin kappa J region)
- IGF2 (insulin like growth factor 2)
- EOMES (eomesodermin)
- HAND1 (heart and neural crest derivatives expressed 1)
- FGFR2 (fibroblast growth factor receptor 2)
- TFEB (transcription factor EB)
- ASCL2 (achaete-scute family bHLH transcription factor 2)
- HES1 (hes family bHLH transcription factor 1)
- E2F8 (E2F transcription factor 8)
- WNT7B (Wnt family member 7B)
- PDGFB (platelet derived growth factor subunit B)
